Organism: Homo sapiens
Source: Harmonizome dataset Pathway Commons Protein-Protein Interactions
Set type: interacting protein
Association: protein-protein associations from low-throughput or high-throughput protein-protein interaction data
Measurement: association by data aggregation

Genes (1048):
MLH1, ANXA7, ANXA1, CDK9, MDN1, TOX4, RPL37A, RPTN, PRKAA1, GATAD2A, KTI12, SMARCC2, SRP14, KIF4A, SF3B4, SCYL2, RPL23A, HDGF, FLNA, ZNF638, GART, PFN2, RPL30, RIOK1, RPL19,
RPS9, RPL13, GTPBP4, CKB, FYTTD1, SYNCRIP, RAB7A, KRT6A, DDX54, GPC4, S100A8, SFN, PAICS, COPA, TMED10, HDAC1, FEN1, RAD21, BTAF1, NELFB, KBTBD6, NSMAF, GAR1, RANBP6, ACACA,
CTTN, RBMXL2, HNRNPUL1, RO60, DDX39B, YWHAB, LETM2, TGM1, NIPBL, SNU13, SRP68, DDX42, PRDX6, PSMB5, ATRX, EFTUD2, THOC1, CDC27, HNRNPR, LGMN, INTS1, KIF2C, DSG1, SNRPA, HNRNPA3,
MAP2K7, DDX47, KPNA1, RPL12, TBL1XR1, RPL10, RPL35, PPA1, RUVBL1, SMC4, DHX30, ATG3, USP48, TUBGCP3, LRWD1, CDC23, NUP155, TUBB, GLA, SF3A3, KIFBP, SNRPD3, DNAAF4, ARF5, SDHB,
PRDX2, RAB1A, CNBP, CLTCL1, SUPV3L1, RDX, CCT6A, CAPZB, PKP3, PARP1, WIZ, EXOSC6, S100A11, PICALM, GRWD1, SLK, LUC7L2, DIAPH1, RPS19, TWF1, PSMD2, CD48, SNRPE, CDC5L, ATP1A2,
TENM3, RBM14, HNRNPA2B1, ALB, RANGAP1, POLR2E, EIF4G2, SRSF7, ENAH, CDK12, RBMX, VASP, GPC6, RCOR1, GTF2I, RBM15, PARP4, VPS33B, WDR33, ZC3HAV1L, ARHGEF1, CALML5, SDHA, INTS14, PSMC6,
RPL17, RPS11, SSRP1, KYAT3, SEPTIN9, IMPDH2, HNRNPA1, NUCLEOLIN, CNN3, RPS5, WDR18, SAMHD1, AGO2, DOCK1, ATP5F1B, PCBD1, KRT6B, DDX27, ZNF622, RRP1, TAOK1, RPL36, LRRC47, RFC2, NIPSNAP2,
H2AC4, HSPE1, DDX19A, G3BP2, XRCC5, ALDH3A2, ALDOC, TAF9, CDK4, DHX8, IGF2BP1, IGF2BP3, MPP2, PHF5A, FHOD1, PDCD6IP, ZC3HAV1, ALDH2, FTSJ3, FLG2, EXOC4, DDOST, TEFM, PDXK, AHCY,
APBB1IP, DRG1, NONO, CSE1L, NUDT1, EIF4A3, DNAJA1, YAE1, SETX, AFG2B, ROCK2, HSPA1L, COPG2, KRT5, TARDBP, EXOC1, HAT1, RPL27, ALYREF, H2BC7, TAF12, GTPBP1, UNC119, RCBTB1, GNA14,
RPL34, RAB33B, EWSR1, SF3A1, SMN2, SRSF10, MTREX, MSH6, SNRPC, U2AF1, DDX19B, H2AZ2, RAB3GAP2, HTATSF1, ACADM, MAGED2, RPL26L1, RPLP1, YBX3, SRSF6, HSPA6, TUBA4A, PKN2, INTS10, TRUB1,
CTSA, FERMT1, KCNH2, AP1B1, COPB1, DGAT2L7P, PSMD11, POLD1, PWP1, CYP4Z2P, FANCI, CBS, TCP1, RRP15, DMAP1, SUPT16H, SRP19, GTF3C1, RAE1, PPP2CA, DHX15, MRE11, DLD, SUMO1, NCAPD2,
UPF1, GSDME, THOC6, SND1, PSMC4, RPN1, PSMD1, HSPA1B, MVP, FUBP1, DDX5, HP1BP3, KRT3, VTN, SRP54, KHSRP, PPP1CA, CAT, CCT8, POLR2A, F7, H2BC5, TUFM, PABPC1, RAD50,
HNRNPM, UBE2Q1, GYG1, AFG2A, NIF3L1, TBC1D2B, PCF11, PBRM1, HACD3, RPS8, RPL7A, HSPA12A, PHGDH, VDAC2, AHNAK, RPS6KA4, CCT2, GEMIN4, NUF2, DDX21, STBD1, AURKA, ARG1, SART1, SRP72,
CUL1, ATP5PO, HNRNPAB, CNOT1, MRTO4, SRRM2, C1QBP, RPA1, NME1, DCD, RPS7, RBM34, RPL8, QPCT, PRPF8, EMD, SF3B2, TUBB3, MYH9, EEF1B2, ARAP1, PCBP2, EXOSC1, IQGAP1, MYO15B,
CPSF4, KRT24, HNRNPA0, HIP1R, GAPDH, HNRNPK, PRH2, H4C6, CAPG, NOLC1, TUBGCP2, DKC1, VRK1, FARSB, LARP1, DCTN2, RANBP2, MORF4L1, KRT10, INTS12, RPL14, IGHM, IGKV1-5, PSMA6, SPTAN1,
FUS, PPP2R1A, EXOSC3, DSP, PPIA, TSG101, EEFSEC, RPS4X, ZNF510, CPNE3, KRT16, RPS10, POLR1A, PLK1, RPL35A, RNF2, MAP2K3, SEC31B, SEC23B, EED, NOP2, PLOD1, EHD4, OLA1, PKM,
SRRT, YWHAQ, H3C2, ENO1, GRSF1, TRIP13, CDC16, RPL10A, POLDIP3, KEAP1, CPSF1, RTCB, CTPS1, IGHG2, HBS1L, POF1B, XRN2, U2SURP, RFC3, USP39, SNRPD1, SMARCAD1, EXOSC9, GFAP, MED4,
PSMC5, PSMD13, IGF2BP2, DIAPH3, WBP2, CPSF6, HSPA9, SLC25A3, ZC3H4, UTP15, KRT6C, RBM17, GATAD2B, RIF1, LSM2, KPNB1, ARF1, HNRNPH3, MBD3, H1-2, KRR1, GSPT1, TRA2A, AP3B1, PSMC2,
TUBG1, CLIC1, PRDX1, CARM1, FASN, HIRA, RPL7L1, BAG4, ZNF346, CANX, YBX1, GTF3C3, UBL4A, MORF4L2, RALY, H1-3, ACTA2, ACTL6A, UBA52, DNAJC13, HPRT1, NUDC, TIMM50, GCN1, C18orf32,
NELFCD, CLTC, WDR45B, LGALS3BP, RBM28, PDHB, AURKB, HSP90AA1, EEF1A1, SHOC2, ACTBL2, DAP3, NCAPH, CSK, ARFGEF2, EIF2S3, WAPL, RPS17, IK, BCAS2, NCOR2, DDX23, VIM, SF3B3, TUBB1,
SSBP1, PIP, CHD8, H1-10, NEDD4, RPL21, KRT9, ADNP, UNC80, LLPH, CDK3, KMT2D, CCNT1, RFC4, SEH1L, PRDX4, THRAP3, EXOSC5, NEK9, LLGL1, HADHA, NIBAN2, YWHAE, CALR, LIMS1,
SRPK1, ADARB1, XPO6, KIF11, NXF1, SMC2, HSPD1, HNRNPD, SF3B5, UBE2D1, RACGAP1, NKRF, ARCN1, RUVBL2, BCLAF1, HNRNPU, PSMC3, BUB1B, SNRPD2, NIP7, SEC24C, SSB, DDX50, SEC23A, ATP5F1A,
ACTR1A, MYL6, CTNNB1, HSD17B10, HNRNPDL, TRIM28, PABPC4, MSH2, PRRC2C, SMC1A, BCL7C, PDCD11, CSTF3, RPS25, PRKAG1, CPSF2, GTF3C4, EIF3G, HSPB1, SRSF2, MIF, PAN2, RPS24, PRP4K, PABPN1,
SEPTIN7, LGALS7B, PRKCI, SNUPN, HDLBP, RPS14, NAP1L1, HSDL2, CHLSN, HSPA7, AQR, KRT14, CTSD, TXN, TAF15, ORC2, MAP2K2, PDLIM7, AMPD1, EZR, IPO9, INTS15, DLAT, SRSF4, BAZ1A,
H2BC21, MOV10, ILK, RPL24, SYMPK, ARID1A, RAD18, CHTOP, TRIP12, DDX46, RPS13, ILF2, JUP, EXOC7, EHD1, CTNNA1, PRMT1, LDHA, TOP1, ATG7, DDX17, GULP1, RBBP7, LYAR, WDR11,
EPPK1, CDC42BPB, PLEC, DIMT1, SERPINB13, RRP1B, SPTBN1, PRKDC, TFG, CCT7, SMARCE1, KIF27, SF3B1, HSP90B1, C8orf33, RPL22, LRRC59, SEC24A, EIF3L, RPL23, SNRNP70, DOCK2, NSUN5, EIF4A1, RPL3,
TIA1, XRCC6, UBD, CYP2C8, CPSF3, EXOSC4, ALDH9A1, GSN, NCAPG, CKAP5, ETF1, DDX1, INTS3, DCTN1, NUDT21, KRT77, SETDB1, MATR3, PLOD3, WDFY3, EIF3E, PGK1, NOC3L, EPS8L2, RPS6,
RPS3, DDX41, ACIN1, SERBP1, WDR5, DOK1, SQSTM1, PRKCZ, PSME3, CHD4, POLRMT, NUP37, KRT17, SSR1, PSMD12, NDC80, NBN, DNAJB1, CHD3, PPP1CC, SHROOM3, PPP2R2B, KRT4, YTHDF2, PRMT5,
DPF2, S100A9, HNRNPH1, ACTN1, RPLP0, NACA, TRIM21, SMARCA2, PHB1, EEF1A2, UBE2M, NCOA7, HNF4A, EIF3I, AGL, TSR1, SNW1, CAPZA1, PCBP1, APOBEC3B, ATR, YY1, SMARCD1, PFKP, RPS15A,
POGZ, CSTB, NUP214, RPS2, PRPF6, RFC1, HADHB, TUBB4B, H2BC12, ANAPC1, ABCF1, RNMT, KPNA2, ANXA2, RPL13A, HNRNPC, FAM91A1, TSR2, BZW1, NR2F2, SRSF5, DNM1L, EIF5A, CUL3, ANLN,
RAB15, DDX39A, DIDO1, TEX10, SERPINB2, RBBP5, PUF60, PDIA6, SLC25A6, CDK1, PRPF19, UNC45A, EIF5A2, BCKDHA, HSPA4, PPP2R1B, CCDC137, RBM10, PRKRA, COA6, CPSF7, DAZAP1, BUB3, TBC1D15, EIF2S2,
U2AF2, NIPSNAP1, RAB39A, RPL5, TPI1, LIN28A, SMARCC1, RPS20, PAK1, THOC2, RPL28, RBM45, RPS18, FBL, NOP10, EIF3H, PFN1, ILF3, ACTR2, DYNC1H1, ATG4B, CCT4, RCC2, H1-4, CAD,
RPL15, EIF6, NSF, UCHL5, NBR1, SSR4, RBM4, STAU1, BRD8, TRAP1, KDM1A, NR2F6, WDR36, RPL11, EPDR1, DDX24, UBE2N, UBA2, GTF3C2, DEPDC7, TUBA1C, RPL18, SUB1, NFIC, RPL6,
GABARAPL1, PARVA, RRS1, TNRC6B, BUB1, DNM2, SON, EXOSC2, MDH2, HSP90AA2P, HDAC2, PARVB, EXOC3, TLN1, EIF5B, KRT13, BMS1, ATP5F1C, CAND1, CBR3, SLC25A5, ARF4, SMARCA5, KHDRBS1, PUM2,
TUBB2A, PRPF38B, POLR1C, ATP5MG, RPL18A, S100A16, CDC73, ANXA4, SNRNP200, DDB1, YTHDC2, ACOX1, SNRNP40, ORC3, KRT1, PAK4, PFKM, SERPINB3, TAGLN2, ACTB, CHEK1, HNRNPH2, STAG1, RPS6KB2, NCOR1,
RPS16, SRPK3, INTS13, WDR77, TF, ETV6, PRPH, MAD1L1, DYNC1LI2, ANK2, MCM3, PKP1, YWHAZ, RPL32, PNN, TIAL1, SERPINB4, PSMC1, CLP1, MTA2, RPS23, ARHGEF2, OXSR1, SMC3, SNRPB2,
LUC7L, TMEM160, DHX57, EXOC2, HNRNPF, GABARAP, GSTP1, FLCN, FAU, CIRBP, PRPF39, SMCHD1, RSL1D1, GSK3B, GYS1, RPL31, API5, KRT76, MYBBP1A, COPG1, FIP1L1, LMNA, RBM39, KIF2A, BZW2,
HSPA8, RBBP6, PRPF40A, RING1, LDLRAP1, SEC24B, HLA-B, UBE2D3, TTK, RPL4, RPL10L, EEF1G, ENO2, HELLS, PLS3, CHD7, COPS5, KRT75, HSP90AB1, LRRC40, PWP2, DHX9, CDKN2AIP, NUDT16L1, EXOSC10,
SRSF1, ZNF326, H1-0, GABARAPL2, NPM1, COPB2, SUGT1, KRT82, EBNA1BP2, ATAD3A, HLTF, AGO1, RCN2, TUBA3E, ECH1, NOP56, IPO5, CCT3, PIK3R4, PGAM2, NR2C2, UPF2, MLKL, KIF21A, H2BC13,
NUP210, HSPA5, COPS3, CRKL, PURA, FLNB, DDX3X, KRT71, PELP1, POFUT2, AIFM1, POLE, GMPPA, UBA5, CFL1, ATM, CCT5, TMPO, CCNB1, ABCF3, KRT2, MCM5, DUT, BLM, COPS6,
HSPH1, PSIP1, DSC2, METTL13, G3BP1, KARS1, PSMB1, SRSF11, CHERP, EXOC5, SRSF3, FNIP1, COXFA4, IARS1, NUP88, PDIA3, RBBP4, ELAVL1, SIRT7, PGAM5, GNL3, PSMB2, SNRPG, PLRG1, RPLP2,
SOX2, CCDC86, EIF2S1, NACC1, SMARCB1, DNAJC10, RFC5, PAXIP1, BABAM1, SNRPB, HSD17B4, CHD1L, NUP153, PRDX3, PSMD3, PTBP1, SRRM1, HNRNPL, RPF2, SFPQ, UBC, MTHFD1, EEF2

Gene set: BRIX1
BRX1, biogenesis of ribosomes.  (NCBI Entrez Gene Database, 55299)
Link: http://www.ncbi.nlm.nih.gov/gene/55299
